Set: Day2 exclusive 322 genes
Species: Homo sapiens
Database: Enrichr library Enrichr Users Contributed Lists 2020
Set type: gene lists contributed by users
Resource: https://maayanlab.cloud/Enrichr

Genes (265):
PARK7, EDN1, VRK2, LY75-CD302, PNO1, GRWD1, PSMD14, CFAP69, LY75, MRPL54, PIGW, SEC61B, XRCC5, NUCB2, B3GALNT1, THOP1, PUS7, EVA1C, DCAF13, TRIM16, SEC11A, CLCN5, WDHD1, HSPA5, MRPL52,
CISD3, CYCS, CHAC2, TOP1MT, LLPH, RTN4, ANXA2P2, RPP30, AK4P3, RPA3, HIRIP3, SELENOF, MRPS22, SLC3A2, CRYZ, NABP1, OLA1, PVR, RRP12, ZDHHC13, NOC3L, NOP58, FLOT1, CD320, NT5DC1,
CYB561D2, MRPL50, DHFR2, RAD54L, SRM, UCHL3, ELOB, MRPS10, PFAS, NIFK, TAF1D, THOC1, DHFR, AK4, CCDC124, SHQ1, MCAM, NAT10, INTS2, SERGEF, DENR, POLE4, AIMP2, C1QBP, POLR3D,
LRRC59, COQ7, ZFAND1, MNAT1, PTPN2, SLC19A2, RANBP1, TXNRD1, CRELD2, SHB, ESD, EFL1, GTF2F2, NUP210L, GDF15, EEF1AKMT4, MTHFD1, TUBB2B, WDR55, EEF1E1, DDX21, TFRC, THG1L, CHAF1B, COPS6,
TRIM16L, PDE1A, PSMB7, TPI1, MLH1, PYROXD1, RBM3, HPF1, HILPDA, AEN, LYAR, DOCK5, GAPDH, NDUFA12, NAPRT, ARMC7, RFC4, MCM5, HSD17B12, POLA1, NUDT2, PDIA4, RRS1, HMGN1, NUDCD1,
ITGB3BP, PYGL, SNRNP27, CSTF3, TSR1, DPH5, IFT56, ADAT2, GCSH, PRIM1, BID, HMGA1, APOBEC1, ASPA, BRCA2, TRMO, EIF2S1, ANXA2, HAT1, ENO1, PWP1, LTV1, PGS1, PKM, NHP2,
DNAJC2, NDC1, ASNS, SHMT2, HEATR3, UBA3, SMYD5, PGM3, GAS5, GNL3, ANP32E, ITGA2B, PFDN4, AMZ1, FEN1, POP1, MMACHC, RBM34, LYRM4, PSMC3IP, POLR3G, TIMCC, ADAM8, HSPA9, RIN1,
NDUFB6, RIOX2, PSMD12, SDF2L1, FKBP1C, GSTCD, SNX12, PIR, MED31, SRXN1, SNRPA1, NUDCD2, GTF2H5, ANGPT2, PSMA6, IPO4, TMEM267, CDC7, TEX30, PDSS1, IDH3A, RAP1GAP2, HSD17B7, NUP43, HBEGF,
PSMC4, FOSL1, APEX1, GOT1, NSMCE1, WDR12, CHAF1A, SNRPD1, SRC, CETN3, PSMA5, HAUS7, MPHOSPH6, ACAT2, IFT74, EIF2B3, NME1, HCLS1, GEMIN6, ATIC, EBNA1BP2, STAU2, SLC35G2, MRPS27, PSMA1,
GINS2, PRDX5, JPT2, GPATCH4, OSTC, TIMM10, FHL3, PSMD10, TMA16, MLKL, MCM2, MYBBP1A, PGK1, ZGRF1, RPS2, FKBP1A, DNAJB11, GPR35, RRP15, PUM3, PLEK, SLC25A13, FKBP2, ABRACL, TRMT61A,
SEC24D, RPP40, ADCK5, CCHCR1, MAPK11, FBL, METTL1, SNRNP35, CMSS1, MRPS25, SEC61G, IFT57, RPL12, PPA1, NUCLEOLIN
